# RPS9

Organism: Homo sapiens
Source: miEAA, miRTarBase mature

microRNAs (28):
hsa-miR-6881-3p hsa-miR-484 hsa-miR-1248 hsa-miR-342-3p hsa-miR-10a-5p hsa-miR-6875-3p hsa-miR-6837-3p hsa-miR-877-3p hsa-miR-1256 hsa-miR-6780a-3p hsa-miR-6851-3p hsa-miR-6754-3p hsa-miR-10b-5p hsa-miR-4642 hsa-miR-6886-3p hsa-miR-7111-3p hsa-miR-412-3p hsa-miR-328-3p hsa-miR-423-5p hsa-miR-331-3p hsa-miR-5088-3p hsa-miR-1296-5p hsa-miR-766-3p hsa-miR-6888-5p hsa-miR-153-3p
hsa-miR-149-5p hsa-miR-6515-3p hsa-miR-935
